# Autosomal recessive infantile hypercalcemia ORPHA:300547

Organism: Homo sapiens
Source: Enrichr library Orphanet Augmented 2021
Set type: genes associated with a disease
Resource: http://www.orphadata.org/

Genes (102):
- KRT8 (keratin 8)
- PKP3 (plakophilin 3)
- LCN2 (lipocalin 2)
- GJB5 (gap junction protein beta 5)
- ABCC3 (ATP binding cassette subfamily C member 3)
- MST1R (macrophage stimulating 1 receptor)
- LAD1 (ladinin 1)
- KRT18 (keratin 18)
- DMKN (dermokine)
- UMOD (uromodulin)
- UGT1A6 (UDP glucuronosyltransferase family 1 member A6)
- TNS4 (tensin 4)
- LY6D (lymphocyte antigen 6 family member D)
- PADI3 (peptidyl arginine deiminase 3)
- TGFA (transforming growth factor alpha)
- SCNN1A (sodium channel epithelial 1 subunit alpha)
- KRT87P (keratin 87, pseudogene)
- ELF3 (E74 like ETS transcription factor 3)
- AP1M2 (adaptor related protein complex 1 subunit mu 2)
- CDH16 (cadherin 16)
- ITGB4 (integrin subunit beta 4)
- MPZL2 (myelin protein zero like 2)
- GJB3 (gap junction protein beta 3)
- FOXQ1 (forkhead box Q1)
- ANXA8L1 (annexin A8 like 1)
- CRYBG2 (crystallin beta-gamma domain containing 2)
- TMEM184A (transmembrane protein 184A)
- PRSS22 (serine protease 22)
- IVL (involucrin)
- KRT81 (keratin 81)
- CRB3 (crumbs cell polarity complex component 3)
- ANXA8 (annexin A8)
- S100A2 (S100 calcium binding protein A2)
- MISP (mitotic spindle positioning)
- KRT15 (keratin 15)
- MSLN (mesothelin)
- SYT8 (synaptotagmin 8)
- GOLT1A (golgi transport 1A)
- ATP6V0A4 (ATPase H+ transporting V0 subunit a4)
- KRT80 (keratin 80)
- FAM110C (family with sequence similarity 110 member C)
- C1orf116 (chromosome 1 open reading frame 116)
- HKDC1 (hexokinase domain containing 1)
- SLC17A3 (solute carrier family 17 member 3)
- KRT13 (keratin 13)
- RAET1L (retinoic acid early transcript 1L)
- CALML3 (calmodulin like 3)
- KRT7 (keratin 7)
- CLDN4 (claudin 4)
- SLC17A1 (solute carrier family 17 member 1)
- SLC34A1 (solute carrier family 34 member 1)
- UGT1A9 (UDP glucuronosyltransferase family 1 member A9)
- S100A14 (S100 calcium binding protein A14)
- C19orf33 (chromosome 19 open reading frame 33)
- TSPAN1 (tetraspanin 1)
- ABCC2 (ATP binding cassette subfamily C member 2)
- KRT4 (keratin 4)
- IGFL1 (IGF like family member 1)
- KRT86 (keratin 86)
- KRT16 (keratin 16)
- MROH2A (maestro heat like repeat family member 2A)
- HNRNPA1P33 (heterogeneous nuclear ribonucleoprotein A1 pseudogene 33)
- KRT5 (keratin 5)
- GPR39 (G protein-coupled receptor 39)
- AC112229
- SERPINB5 (serpin family B member 5)
- B3GNT3 (UDP-GlcNAc:betaGal beta-1,3-N-acetylglucosaminyltransferase 3)
- WNT7B (Wnt family member 7B)
- TRIM29 (tripartite motif containing 29)
- PLEK2 (pleckstrin 2)
- PADI1 (peptidyl arginine deiminase 1)
- AQP2 (aquaporin 2)
- LLGL2 (LLGL scribble cell polarity complex component 2)
- SFN (stratifin)
- GJB4 (gap junction protein beta 4)
- CLDN2 (claudin 2)
- FGFBP1 (fibroblast growth factor binding protein 1)
- EPS8L2 (EPS8 signaling adaptor L2)
- SLCO1B3 (solute carrier organic anion transporter family member 1B3)
- AKR1B10 (aldo-keto reductase family 1 member B10)
- KPNA7 (karyopherin subunit alpha 7)
- TACSTD2 (tumor associated calcium signal transducer 2)
- ALDH3A1 (aldehyde dehydrogenase 3 family member A1)
- SLPI (secretory leukocyte peptidase inhibitor)
- GPR87 (G protein-coupled receptor 87)
- CYP24A1 (cytochrome P450 family 24 subfamily A member 1)
- RIPK4 (receptor interacting serine/threonine kinase 4)
- ITGB6 (integrin subunit beta 6)
- KRT6A (keratin 6A)
- TMEM174 (transmembrane protein 174)
- ADGRF4 (adhesion G protein-coupled receptor F4)
- PRODH2 (proline dehydrogenase 2)
- EHF (ETS homologous factor)
- SCEL (sciellin)
- KLHDC7A (kelch domain containing 7A)
- CBLC (Cbl proto-oncogene C)
- AC005336
- BTBD16 (BTB domain containing 16)
- CYP4F11 (cytochrome P450 family 4 subfamily F member 11)
- IL22RA1 (interleukin 22 receptor subunit alpha 1)
- GRB7 (growth factor receptor bound protein 7)
- EVPL (envoplakin)
